immunodeficiency-centromeric instability-facial anomalies syndrome 2
Mus musculus, Alliance of Genome Resources disease annotations

An immunodeficiency-centromeric instability-facial anomalies syndrome characterized by autosomal recessive inheritance, facial dysmorphism, immunoglobulin deficiency resulting in recurrent infections, and mental retardation that has material basis in homozygous or compound heterozygous mutation in the ZBTB24 gene on chromosome 6q21.

Identifier: DOID:0090009
Synonyms: ICF2; ICF syndrome 2; IMMUNODEFICIENCY-CENTROMERIC INSTABILITY-FACIAL ANOMALIES SYNDROME TYPE 2
Parent terms: is a immunodeficiency-centromeric instability-facial anomalies syndrome
Evidence codes: IEA electronic annotation

Associated genes (1):
- Zbtb24 (zinc finger and BTB domain containing 24): implicated via orthology, IEA based on ZBTB24 (Hsa)
